EXD2 (Homo sapiens): relations recorded in curated interaction databases

EXD2 interacts with AARS2 (BioGRID) [PMID 32877691]; AASS (BioGRID) [PMID 32877691]; ABCD3 (BioGRID) [PMID 32877691]; ACAA2 (BioGRID) [PMID 32877691]; ACAD9 (BioGRID) [PMID 32877691]; ACAT1 (BioGRID) [PMID 32877691]; ACBD5 (BioGRID) [PMID 32877691]; ACOT1 (BioGRID) [PMID 32877691]; ACOT2 (BioGRID) [PMID 32877691]; AFG3L2 (BioGRID) [PMID 32877691]; AIFM1 (BioGRID) [PMID 34079125]; AK4 (BioGRID) [PMID 32877691]; AKAP1 (BioGRID) [PMID 32877691, 34079125]; ALAS1 (BioGRID) [PMID 32877691]; ALDH2 (BioGRID) [PMID 32877691]; ALDH3A2 (BioGRID) [PMID 32877691]; ALYREF (BioGRID) [PMID 32877691]; ANGEL1 (BioGRID) [PMID 32877691]; APEX1 (BioGRID) [PMID 28986522]; ARL10 (BioGRID) [PMID 35844135]; ARMCX2 (BioGRID) [PMID 32877691]; ARMCX4 (BioGRID) [PMID 32877691]; ASPH (IntAct/BioGRID) [PMID 28514442, 33961781]; ATAD3A (BioGRID) [PMID 32877691]; ATAD3B (BioGRID) [PMID 32877691].
EXD2 interacts with ATP1A1 (BioGRID) [PMID 32877691]; ATP2A2 (BioGRID) [PMID 32877691]; ATP5F1B (BioGRID) [PMID 32877691]; ATP5MF-PTCD1 (BioGRID) [PMID 32877691]; ATP5MG (BioGRID) [PMID 32877691]; ATP5PB (BioGRID) [PMID 32877691]; ATP5PD (BioGRID) [PMID 32877691]; ATP5PF (BioGRID) [PMID 32877691]; ATP5PO (BioGRID) [PMID 32877691]; ATPAF1 (BioGRID) [PMID 32877691]; BABAM1 (BioGRID) [PMID 32877691]; BCKDK (BioGRID) [PMID 32877691]; BCL2L13 (BioGRID) [PMID 32877691]; BCS1L (BioGRID) [PMID 32877691]; BRCA1 (IntAct/DIP/BioGRID) [PMID 26807646]; C8orf82 (BioGRID) [PMID 32877691]; C9orf72 (BioGRID) [PMID 32877691]; CARS2 (BioGRID) [PMID 32877691]; CCDC8 (BioGRID) [PMID 24711643]; CCNF (BioGRID) [PMID 36114006]; CDC42 (BioGRID) [PMID 31871319]; CDC45 (BioGRID) [PMID 32877691]; CDIPT (BioGRID) [PMID 32877691]; CDK5RAP1 (BioGRID) [PMID 32877691]; CEPT1 (BioGRID) [PMID 32877691].
EXD2 interacts with CFTR (IntAct) [PMID 36012204]; CHMP7 (BioGRID) [PMID 32877691]; CISD1 (BioGRID) [PMID 32877691]; CLPP (BioGRID) [PMID 32877691]; CLPTM1L (BioGRID) [PMID 32877691]; CLPX (IntAct/BioGRID) [PMID 28514442, 32877691]; COQ5 (BioGRID) [PMID 32877691]; COQ8B (BioGRID) [PMID 32877691]; COX14 (IntAct/BioGRID) [PMID 29568061]; COX4I1 (BioGRID) [PMID 32877691]; COX5A (BioGRID) [PMID 32877691]; CTBP1 (DIP) [PMID 26807646]; CTBP2 (DIP) [PMID 26807646]; DAP3 (BioGRID) [PMID 32877691]; DARS2 (BioGRID) [PMID 32877691]; DBT (BioGRID) [PMID 32877691]; DCTN2 (IntAct/BioGRID) [PMID 26186194, 28514442]; DDOST (BioGRID) [PMID 32877691]; DDRGK1 (BioGRID) [PMID 32807901]; DDX19A (BioGRID) [PMID 32877691]; DHCR7 (BioGRID) [PMID 32877691]; DHX30 (BioGRID) [PMID 32877691]; DHX35 (BioGRID) [PMID 32877691]; DIABLO (BioGRID) [PMID 32877691]; DLAT (BioGRID) [PMID 32877691].
EXD2 interacts with DLST (BioGRID) [PMID 32877691]; DNAJC11 (BioGRID) [PMID 32877691]; DNM1L (BioGRID) [PMID 32877691]; DPCD (BioGRID) [PMID 32877691]; EARS2 (BioGRID) [PMID 32877691]; ECHS1 (BioGRID) [PMID 32877691]; ECSIT (BioGRID) [PMID 32877691]; EGLN3 (BioGRID) [PMID 26972000]; EHD4 (BioGRID) [PMID 32877691]; EIF2B3 (BioGRID) [PMID 32877691]; EIF4ENIF1 (BioGRID) [PMID 32877691]; ELAC2 (BioGRID) [PMID 32877691]; ERAL1 (BioGRID) [PMID 32877691]; ESR1 (IntAct/BioGRID) [PMID 31527615]; ESR2 (BioGRID) [PMID 29509190]; ETFA (BioGRID) [PMID 32877691]; ETFB (BioGRID) [PMID 32877691]; EVL (IntAct/BioGRID) [PMID 28514442, 33961781]; EXO1 (DIP) [PMID 26807646]; FAF2 (BioGRID) [PMID 32877691]; FAHD1 (BioGRID) [PMID 33961781]; FASTKD2 (BioGRID) [PMID 32877691]; FASTKD5 (BioGRID) [PMID 32877691]; FBXO7 (BioGRID) [PMID 32877691]; FHIP2B (IntAct) [PMID 34882091].
EXD2 interacts with FIS1 (BioGRID) [PMID 32877691]; FKBP8 (BioGRID) [PMID 32877691]; GATB (BioGRID) [PMID 32877691]; GFM1 (BioGRID) [PMID 32877691]; GK (BioGRID) [PMID 32877691]; GLS (BioGRID) [PMID 32877691]; GLUD1 (BioGRID) [PMID 32877691]; GNB1 (BioGRID) [PMID 32877691]; GOLGA3 (BioGRID) [PMID 32877691]; GRAMD2B (IntAct/BioGRID) [PMID 26186194, 28514442, 33961781]; GRSF1 (BioGRID) [PMID 32877691]; GTPBP10 (BioGRID) [PMID 32877691]; GTPBP3 (BioGRID) [PMID 32877691]; GTPBP6 (BioGRID) [PMID 32877691]; GUF1 (BioGRID) [PMID 32877691]; HADHA (BioGRID) [PMID 32877691]; HERC2 (BioGRID) [PMID 25476789]; HIF1AN (IntAct/BioGRID) [PMID 26972000]; HINT2 (BioGRID) [PMID 32877691]; HK1 (BioGRID) [PMID 32877691]; HK2 (BioGRID) [PMID 32877691]; HNRNPAB (BioGRID) [PMID 32877691]; HNRNPDL (BioGRID) [PMID 32877691]; HNRNPL (BioGRID) [PMID 32877691]; HSDL2 (BioGRID) [PMID 32877691].
EXD2 interacts with HSPD1 (BioGRID) [PMID 32877691]; HSPE1 (BioGRID) [PMID 32877691]; HTRA2 (IntAct/BioGRID) [PMID 31617661]; IARS2 (BioGRID) [PMID 32877691]; IBA57 (BioGRID) [PMID 32877691]; IMMP2L (IntAct/BioGRID) [PMID 31617661]; IMMT (BioGRID) [PMID 32877691]; ITPA (BioGRID) [PMID 32877691]; JUN (IntAct) [PMID 25609649]; KGD4 (BioGRID) [PMID 32877691]; KRAS (BioGRID) [PMID 30639242]; LACTB (IntAct/BioGRID) [PMID 31617661]; LARP1B (BioGRID) [PMID 32877691]; LARP4 (BioGRID) [PMID 32877691]; LARS2 (BioGRID) [PMID 32877691]; LETM1 (BioGRID) [PMID 32877691]; LMAN1 (BioGRID) [PMID 34079125]; LMBR1L (BioGRID) [PMID 31073040]; LONP1 (BioGRID) [PMID 32877691]; LRPPRC (BioGRID) [PMID 32877691]; LRRC49 (BioGRID) [PMID 32877691]; LUC7L (BioGRID) [PMID 32877691]; LYRM4 (BioGRID) [PMID 32877691]; MAGEA8 (BioGRID) [PMID 33961781]; MARCHF1 (BioGRID) [PMID 32877691].
EXD2 interacts with MARCHF2 (BioGRID) [PMID 32877691]; MARCHF5 (BioGRID) [PMID 32877691]; MAVS (BioGRID) [PMID 32877691]; MDH2 (BioGRID) [PMID 32877691]; MDN1 (BioGRID) [PMID 32877691]; ME2 (BioGRID) [PMID 32877691]; METTL15 (BioGRID) [PMID 32877691]; MFF (BioGRID) [PMID 32877691]; MFN2 (BioGRID) [PMID 32877691]; MGME1 (BioGRID) [PMID 32877691]; MGST3 (IntAct/BioGRID) [PMID 29568061]; MIGA1 (BioGRID) [PMID 32877691]; MMAB (BioGRID) [PMID 32877691]; MOV10 (BioGRID) [PMID 32877691]; MRE11 (IntAct/DIP/BioGRID) [PMID 26807646]; MRPL10 (BioGRID) [PMID 32877691]; MRPL12 (BioGRID) [PMID 32877691]; MRPL13 (BioGRID) [PMID 32877691]; MRPL15 (BioGRID) [PMID 32877691]; MRPL16 (BioGRID) [PMID 32877691]; MRPL21 (BioGRID) [PMID 32877691]; MRPL22 (BioGRID) [PMID 32877691]; MRPL23 (BioGRID) [PMID 32877691]; MRPL24 (BioGRID) [PMID 32877691]; MRPL27 (BioGRID) [PMID 32877691].
EXD2 interacts with MRPL28 (BioGRID) [PMID 32877691]; MRPL3 (BioGRID) [PMID 32877691]; MRPL30 (BioGRID) [PMID 32877691]; MRPL37 (BioGRID) [PMID 32877691]; MRPL38 (BioGRID) [PMID 32877691]; MRPL39 (BioGRID) [PMID 32877691]; MRPL4 (BioGRID) [PMID 32877691]; MRPL40 (BioGRID) [PMID 32877691]; MRPL41 (BioGRID) [PMID 32877691]; MRPL42 (BioGRID) [PMID 32877691]; MRPL43 (BioGRID) [PMID 32877691]; MRPL44 (BioGRID) [PMID 32877691]; MRPL45 (BioGRID) [PMID 32877691]; MRPL46 (BioGRID) [PMID 32877691]; MRPL47 (BioGRID) [PMID 32877691]; MRPL48 (BioGRID) [PMID 32877691]; MRPL49 (BioGRID) [PMID 32877691]; MRPL50 (BioGRID) [PMID 32877691]; MRPL52 (BioGRID) [PMID 32877691]; MRPL53 (BioGRID) [PMID 32877691]; MRPL9 (BioGRID) [PMID 32877691]; MRPS10 (BioGRID) [PMID 32877691]; MRPS11 (BioGRID) [PMID 32877691]; MRPS14 (BioGRID) [PMID 32877691]; MRPS16 (BioGRID) [PMID 32877691].
EXD2 interacts with MRPS17 (BioGRID) [PMID 32877691]; MRPS18B (BioGRID) [PMID 32877691]; MRPS18C (BioGRID) [PMID 32877691]; MRPS2 (BioGRID) [PMID 32877691]; MRPS21 (BioGRID) [PMID 32877691]; MRPS22 (BioGRID) [PMID 32877691]; MRPS23 (BioGRID) [PMID 32877691]; MRPS24 (BioGRID) [PMID 32877691]; MRPS25 (BioGRID) [PMID 32877691]; MRPS26 (BioGRID) [PMID 32877691]; MRPS27 (BioGRID) [PMID 32877691]; MRPS28 (BioGRID) [PMID 32877691]; MRPS30 (BioGRID) [PMID 32877691]; MRPS31 (BioGRID) [PMID 32877691]; MRPS33 (BioGRID) [PMID 32877691]; MRPS34 (BioGRID) [PMID 32877691]; MRPS35 (BioGRID) [PMID 32877691]; MRPS5 (BioGRID) [PMID 32877691]; MRPS6 (BioGRID) [PMID 32877691]; MRPS7 (BioGRID) [PMID 32877691]; MRPS9 (BioGRID) [PMID 32877691]; MTARC1 (BioGRID) [PMID 32877691]; MTARC2 (BioGRID) [PMID 32877691]; MTCH1 (BioGRID) [PMID 32877691]; MTCH2 (BioGRID) [PMID 32877691].
EXD2 interacts with MTERF3 (BioGRID) [PMID 32877691]; MTFR1 (BioGRID) [PMID 32877691]; MTFR2 (BioGRID) [PMID 32877691]; MTHFD1L (BioGRID) [PMID 32877691]; MTIF2 (BioGRID) [PMID 32877691]; MTNAP1 (BioGRID) [PMID 32877691]; MTX2 (BioGRID) [PMID 32877691]; MYO19 (BioGRID) [PMID 32877691]; NBR1 (BioGRID) [PMID 32877691]; NCLN (BioGRID) [PMID 32877691]; NDUFA12 (BioGRID) [PMID 32877691]; NDUFA2 (BioGRID) [PMID 32877691]; NDUFA5 (BioGRID) [PMID 32877691]; NDUFA6 (BioGRID) [PMID 32877691]; NDUFA7 (BioGRID) [PMID 32877691]; NDUFA9 (BioGRID) [PMID 32877691]; NDUFAF1 (BioGRID) [PMID 32877691]; NDUFAF2 (BioGRID) [PMID 32877691]; NDUFAF3 (BioGRID) [PMID 32877691]; NDUFAF4 (BioGRID) [PMID 32877691]; NDUFS1 (BioGRID) [PMID 32877691]; NDUFS2 (BioGRID) [PMID 32877691]; NDUFS3 (BioGRID) [PMID 32877691]; NDUFS4 (BioGRID) [PMID 32877691]; NDUFS6 (BioGRID) [PMID 32877691].
EXD2 interacts with NDUFS7 (BioGRID) [PMID 32877691]; NDUFS8 (BioGRID) [PMID 32877691]; NDUFV1 (BioGRID) [PMID 32877691]; NDUFV2 (BioGRID) [PMID 32877691]; NDUFV3 (BioGRID) [PMID 32877691]; NFS1 (BioGRID) [PMID 32877691]; NIPSNAP1 (BioGRID) [PMID 32877691]; NME3 (IntAct/BioGRID) [PMID 28514442, 33961781]; NME4 (BioGRID) [PMID 32877691]; NOA1 (BioGRID) [PMID 32877691]; NRAS (IntAct) [PMID 34591642]; NT5DC2 (BioGRID) [PMID 32877691]; NTRK1 (BioGRID) [PMID 25921289]; NUBPL (BioGRID) [PMID 32877691]; NUDT19 (BioGRID) [PMID 32877691]; NUP160 (BioGRID) [PMID 32877691]; OCIAD1 (BioGRID) [PMID 32877691]; OGDH (BioGRID) [PMID 32877691]; OXA1L (BioGRID) [PMID 32877691]; PAM16 (BioGRID) [PMID 32877691]; PDCL (BioGRID) [PMID 32877691]; PDE12 (BioGRID) [PMID 32877691]; PDHA1 (BioGRID) [PMID 32877691]; PDHB (BioGRID) [PMID 32877691]; PDK3 (BioGRID) [PMID 32877691].
EXD2 interacts with PDPR (BioGRID) [PMID 32877691]; PEX1 (BioGRID) [PMID 32877691]; PEX14 (BioGRID) [PMID 32877691]; PEX19 (IntAct/BioGRID) [PMID 26186194, 28514442, 33961781]; PEX3 (BioGRID) [PMID 34079125]; PEX5 (BioGRID) [PMID 32877691]; PHB2 (BioGRID) [PMID 34079125]; PLD6 (BioGRID) [PMID 35007762]; PLEKHA4 (BioGRID) [PMID 31091453]; PLGRKT (IntAct) [PMID 29568061]; PNPT1 (BioGRID) [PMID 32877691]; POLDIP2 (BioGRID) [PMID 32877691]; POLG (BioGRID) [PMID 32877691]; POLRMT (BioGRID) [PMID 32877691]; PPA2 (BioGRID) [PMID 32877691]; PPIF (BioGRID) [PMID 32877691]; PPP1R15B (BioGRID) [PMID 32877691]; PRAME (BioGRID) [PMID 32877691]; PREPL (BioGRID) [PMID 32877691]; PRKACA (BioGRID) [PMID 32877691]; PRKAR2A (BioGRID) [PMID 32877691]; PRKAR2B (BioGRID) [PMID 32877691]; PRKN (BioGRID) [PMID 35256949]; PRORP (BioGRID) [PMID 32877691]; PTCD3 (BioGRID) [PMID 32877691].
EXD2 interacts with PTPN1 (BioGRID) [PMID 32877691]; PTRH2 (BioGRID) [PMID 29568061]; PUS1 (BioGRID) [PMID 32877691]; PXMP2 (BioGRID) [PMID 34079125]; PYCR1 (BioGRID) [PMID 32877691]; PYCR2 (BioGRID) [PMID 32877691]; QRSL1 (BioGRID) [PMID 32877691]; RAB11A (BioGRID) [PMID 34079125]; RAB11B (BioGRID) [PMID 32877691]; RAB13 (BioGRID) [PMID 32877691]; RAB35 (BioGRID) [PMID 34079125]; RAB3B (BioGRID) [PMID 34079125]; RAB4A (BioGRID) [PMID 34079125]; RAB5A (BioGRID) [PMID 34079125]; RAB5C (BioGRID) [PMID 34079125]; RAB7A (BioGRID) [PMID 34432599]; RAC2 (BioGRID) [PMID 31871319]; RAC3 (BioGRID) [PMID 31871319]; RANBP6 (BioGRID) [PMID 32877691]; RARS2 (BioGRID) [PMID 32877691]; RBBP8 (IntAct/DIP/BioGRID) [PMID 26807646]; RECQL4 (BioGRID) [PMID 29229926]; RHOA (BioGRID) [PMID 31871319]; RHOC (BioGRID) [PMID 31871319]; RHOD (BioGRID) [PMID 31871319].
EXD2 interacts with RHOG (BioGRID) [PMID 31871319]; RHOT2 (BioGRID) [PMID 32877691]; RIGI (BioGRID) [PMID 32513696]; RMDN3 (BioGRID) [PMID 32877691]; RND2 (BioGRID) [PMID 31871319]; RNF43 (BioGRID) [PMID 35676246]; RPL23 (BioGRID) [PMID 32877691]; RUFY1 (BioGRID) [PMID 36282215]; SARS2 (BioGRID) [PMID 32877691]; SCO2 (BioGRID) [PMID 32877691]; SDHA (BioGRID) [PMID 32877691]; SEC61A1 (BioGRID) [PMID 32877691]; SEC61A2 (BioGRID) [PMID 32877691]; SFXN1 (BioGRID) [PMID 34079125]; SHMT2 (BioGRID) [PMID 32877691]; SLC25A46 (BioGRID) [PMID 32877691]; SLC2A1 (BioGRID) [PMID 32877691]; SLC31A1 (BioGRID) [PMID 33961781]; SLIRP (BioGRID) [PMID 32877691]; SMCR8 (BioGRID) [PMID 32877691]; SNAP29 (BioGRID) [PMID 32877691]; SNAP47 (BioGRID) [PMID 32877691]; SOX2 (BioGRID) [PMID 34732716]; STAU2 (BioGRID) [PMID 32877691]; STOML2 (BioGRID) [PMID 32877691].
EXD2 interacts with STT3A (BioGRID) [PMID 32877691]; SUCLA2 (BioGRID) [PMID 32877691]; SUCLG1 (BioGRID) [PMID 32877691]; SUPV3L1 (BioGRID) [PMID 32877691]; SYBU (BioGRID) [PMID 32877691]; TACC1 (BioGRID) [PMID 32877691]; TACO1 (BioGRID) [PMID 32877691]; TARS2 (BioGRID) [PMID 32877691]; TDRKH (BioGRID) [PMID 32877691]; THUMPD3 (BioGRID) [PMID 32877691]; TIMM44 (BioGRID) [PMID 32877691]; TMLHE (BioGRID) [PMID 32877691]; TOMM20 (IntAct/BioGRID) [PMID 29568061]; TOMM22 (IntAct/BioGRID) [PMID 29568061]; TRABD (BioGRID) [PMID 32877691]; TRIM26 (BioGRID) [PMID 32877691]; TRIM67 (BioGRID) [PMID 36215168]; TRMT1 (BioGRID) [PMID 32877691]; TRMT10C (BioGRID) [PMID 32877691]; TRMT2B (BioGRID) [PMID 32877691]; TUT4 (BioGRID) [PMID 32877691]; TWNK (BioGRID) [PMID 32877691]; UBAC2 (BioGRID) [PMID 32877691]; UBXN4 (BioGRID) [PMID 32877691]; UPF1 (BioGRID) [PMID 32877691].
EXD2 interacts with UQCRFS1 (BioGRID) [PMID 32877691]; USP11 (BioGRID) [PMID 33567341]; USP30 (BioGRID) [PMID 32877691]; VARS2 (BioGRID) [PMID 32877691]; VPS13D (BioGRID) [PMID 32877691]; VPS52 (BioGRID) [PMID 32877691]; VWA8 (BioGRID) [PMID 32877691]; WDR41 (BioGRID) [PMID 32877691]; YARS2 (BioGRID) [PMID 32877691]; YKT6 (BioGRID) [PMID 32877691]; ZC3HAV1 (BioGRID) [PMID 32877691]; ZCCHC3 (BioGRID) [PMID 32877691]; ZDHHC17 (BioGRID) [PMID 32877691]; ZFPL1 (BioGRID) [PMID 34079125]; ZRANB1 (BioGRID) [PMID 35944360].